Organism: Homo sapiens
Source: Harmonizome dataset HMDB Metabolites of Enzymes
Set type: metabolite
Association: protein-metabolite associations by manual literature curation
Measurement: association by literature curation

Genes (34):
APOA1, APOA4, APOA5, APOB, APOC3, APOE, CD36, CEL, CES1, CETP, CPT1A, CPT1B, CPT2, DGAT1, DGAT2, LIPA, LIPC, LIPE, LIPF, LIPG, LPL, MGLL, MOGAT1, MOGAT2, MOGAT3,
MTTP, P4HB, PLB1, PNLIP, PNLIPRP1, PNLIPRP2, PNPLA3, PNPLA4, SLC27A1

Set: TG(20:3(5Z,8Z,11Z)/22:1(13Z)/20:2n6)
Link: http://www.hmdb.ca/metabolites/HMDB51108
